microRNA set: platelet activating factor metabolic process (GO:0046469)
Species: Mus musculus
Database: miEAA, GO Annotations indirect mature

microRNAs (3):
mmu-miR-3081-3p, mmu-miR-3470b, mmu-miR-668-3p
